Organism: Xenopus laevis
Source: Alliance of Genome Resources disease annotations
Evidence codes: IEA electronic annotation

Associated genes (2):
- fhl1.S (four and a half LIM domains 1 S homeolog): implicated via orthology, IEA based on FHL1 (Hsa)
- fhl1.L (four and a half LIM domains 1 L homeolog): implicated via orthology, IEA based on FHL1 (Hsa)

Disease: X-linked Emery-Dreifuss muscular dystrophy 6
An Emery-Dreifuss muscular dystrophy that has material basis in an X-linked recessive mutation of the FHL1 gene on chromosome Xq26.3.
Identifier: DOID:0070251
Synonyms: EDMD6; Emery-Dreifuss muscular dystrophy 6; X-Linked Myopathy with Postural Muscle Atrophy; XMPMA
Parent terms: is a X-linked recessive disease; is a Emery-Dreifuss muscular dystrophy
